pharyngeal arch 3-7
Danio rerio, ZFIN single-gene phenotypes, by affected structure or process

Identifier: ZFA:0001613
Synonyms: branchial arch; branchial arches; branchial bar; branchial bars; gill arch; gill arches 1-5
Parent terms: is a anatomical entity; is a pharyngeal arch; part of pharynx; part of gill
Child terms with annotated genes: pharyngeal arch 3-7 skeleton (404); branchial muscle (3); pharyngeal arch 3 (62); pharyngeal arch 4 (59); pharyngeal arch 5 (59); pharyngeal arch 6 (55); pharyngeal arch 7 (105)
Aspect: zebrafish anatomy
Further genes annotated only to more specific terms: 360

Genes whose perturbation gives this phenotype (95):
- airim (AFG2 interacting ribosome maturation factor): (decreased length) airim<hi572Tg/hi572Tg> ZDB-PUB-020521-9
- aldh1a2 (aldehyde dehydrogenase 1 family, member A2): (neural crest apoptotic) aldh1a2<i26/i26> ZDB-PUB-011002-4; (physical object quality) WT + MO1-aldh1a2 ZDB-PUB-100504-7; (absent) aldh1a2<u11/u11> ZDB-PUB-020820-12
- arl6ip1 (ARL6 interacting reticulophagy regulator 1): (morphology) AB + MO2-arl6ip1 ZDB-PUB-090105-14; (morphology) AB + MO1-arl6ip1 ZDB-PUB-090105-14
- atoh8 (atonal bHLH transcription factor 8): (decreased size) AB + MO1-atoh8 + MO5-tp53 ZDB-PUB-100614-28; (decreased size) AB + MO2-atoh8 + MO5-tp53 ZDB-PUB-100614-28
- atp6v1e1b (ATPase H+ transporting V1 subunit E1b): (shape) atp6v1e1b<hi577aTg/hi577aTg> ZDB-PUB-020521-9
- b3gat3 (beta-1,3-glucuronyltransferase 3 (glucuronosyltransferase I)): (shape) b3gat3<hi307Tg/hi307Tg> ZDB-PUB-020521-9
- birc5a (baculoviral IAP repeat containing 5a): (neural crest cell decreased amount) la116Tg + MO1-birc5a ZDB-PUB-090330-14
- cax1 (cation/H+ exchanger protein 1): (decreased size) AB + MO3-cax1 ZDB-PUB-100702-3; (decreased size) AB + MO1-cax1 ZDB-PUB-100702-3
- chaf1b (chromatin assembly factor 1, subunit B): (decreased size) chaf1b<t24412/t24412> (TU) ZDB-PUB-071227-18; (aplastic) chaf1b<t24412/t24412> (TU) ZDB-PUB-071227-18; (decreased size) TU + MO2-chaf1b ZDB-PUB-071227-18; 1 more
- chd7 (chromodomain helicase DNA binding protein 7): (absent) TU + MO3-chd7 ZDB-PUB-130830-6
- cnbpa (CCHC-type zinc finger, nucleic acid binding protein a): (disorganized) WT + MO1-cnbpa ZDB-PUB-111027-14; (disorganized) WT + MO2-cnbpa ZDB-PUB-111027-14
- crip2 (cysteine rich protein 2): (morphology) WT + MO1-crip2 ZDB-PUB-080306-16
- crispld2 (cysteine rich secretory protein LCCL domain containing 2): (cell population proliferation decreased occurrence) WT + MO3-crispld2 ZDB-PUB-150825-57
- crocc2 (ciliary rootlet coiled-coil, rootletin family member 2): (cilium decreased amount) crocc2<sa20707/sa20707> ZDB-PUB-210316-19
- ctcf (CCCTC-binding factor (zinc finger protein)): (decreased amount) ctcf<upo370/upo370> ZDB-PUB-210915-2
- cyp26b1 (cytochrome P450 family 26 subfamily B member 1): (malformed) WT + MO3-cyp26b1 ZDB-PUB-070711-40; (aplastic) WT + MO3-cyp26b1 ZDB-PUB-070711-40
- dio3b (iodothyronine deiodinase 3b): (increased amount) WT + MO1-dio3b ZDB-PUB-121205-29
- disp1 (dispatched RND transporter family member 1): (chondrocyte absent) disp1<tm15a/tm15a> ZDB-PUB-091215-20
- dlx1a (distal-less homeobox 1a): (decreased amount) dlx1a<ot500/ot500> ZDB-PUB-210723-6
- dlx2a (distal-less homeobox 2a): (decreased amount) dlx2a<ot501/ot501> ZDB-PUB-210723-6
- dlx5a (distal-less homeobox 5a): (increased amount) dlx5a<ot502/ot502> ZDB-PUB-210723-6
- dul: (decreased size) dul<tu45/tu45> ZDB-PUB-970210-29
- egr1 (early growth response 1): (aplastic) WT + MO4-egr1 ZDB-PUB-121206-47; (aplastic) WT + MO3-egr1 ZDB-PUB-121206-47
- eif2ak3 (eukaryotic translation initiation factor 2 alpha kinase 3): (decreased size) pek<td14/td14> ZDB-PUB-970210-21
- ep300a (EP300 lysine acetyltransferase a): (decreased size) gib1002Tg + MO4-ep300a ZDB-PUB-180208-2
- ep300b (EP300 lysine acetyltransferase b): (decreased size) gib1002Tg + MO3-ep300b ZDB-PUB-180208-2
- esrra (estrogen related receptor alpha): (decreased amount) WT + MO3-esrra + MO4-esrra ZDB-PUB-151216-21; (cartilage development decreased process quality) WT + MO3-esrra + MO4-esrra ZDB-PUB-151216-21
- ext2 (exostosin glycosyltransferase 2): (decreased size) ext2<tw25e/tw25e> ZDB-PUB-970210-29; (decreased length) ext2<tw25e/tw25e> ZDB-PUB-970210-29; (increased width) ext2<tw25e/tw25e> ZDB-PUB-970210-29
- extl3 (exostosin like glycosyltransferase 3): (decreased size) extl3<tm70g/tm70g> ZDB-PUB-970210-29
- f2 (coagulation factor II, thrombin): (increased amount) WT + MO1-f2 ZDB-PUB-090518-21
- fgf3 (fibroblast growth factor 3): (morphology) fgf3<unspecified> ZDB-PUB-080707-2
- fgf8a (fibroblast growth factor 8a): (morphology) fgf8a<ti282a/ti282a> ZDB-PUB-080707-2
- fosab (Fos proto-oncogene, AP-1 transcription factor subunit b): (shape) ba2Tg + MO2-fosab ZDB-PUB-230904-62; (shape) ba2Tg + CRISPR1-fosab + CRISPR2-fosab ZDB-PUB-230904-62
- foxd3 (forkhead box D3): (hypoplastic) foxd3<ct110aRGt/ct110aRGt> ZDB-PUB-121220-10
- foxi1 (forkhead box i1): (orientation whole organism anterior-posterior axis) foxi1<em1/em1> ZDB-PUB-030606-1
- gli2a (GLI family zinc finger 2a): (mislocalised ventrally) gli2a<ty119/ty119> ZDB-PUB-970210-13
- gpatch3 (G-patch domain containing 3): (malformed) TU + MO1-gpatch3 ZDB-PUB-170412-5
- ham: (decreased size) ham<to16/to16> ZDB-PUB-970210-21; (decreased size) ham<te296c/te296c> ZDB-PUB-970210-21
- hdac1 (histone deacetylase 1): (absent) y1Tg + MO1-hdac1 ZDB-PUB-040920-6; (cell death increased process quality) hdac1<b382/b382> ZDB-PUB-130610-66; (absent) hdac1<b382/b382> ZDB-PUB-130610-66; 1 more
- hen: (decreased size) hen<tu248/tu248> ZDB-PUB-970210-21; (decreased size) hen<tt209b/tt209b> ZDB-PUB-970210-21; (decreased size) hen<tq251f/tq251f> ZDB-PUB-970210-21
- htt (huntingtin): (aplastic) AB + MO1-htt ZDB-PUB-090526-19
- ids (iduronate 2-sulfatase): (deformed) WT + MO1-ids ZDB-PUB-090921-29
- kat2a (lysine acetyltransferase 2A): (decreased amount) kat2a<co1007/co1007> (AB) ZDB-PUB-181115-3
- kat2b (lysine acetyltransferase 2B): (decreased amount) kat2b<co1008/co1008>; zf566Tg ZDB-PUB-181115-3; (decreased amount) kat2b<co1008/co1008> (AB) ZDB-PUB-181115-3
- kmt2d (lysine methyltransferase 2D): (lacks parts or has fewer parts of type aortic arch) kmt2d<zy59/zy59>; la116Tg ZDB-PUB-190904-3
- mbtps1 (membrane-bound transcription factor peptidase, site 1): (chondrocyte disorganized) mbtps1<tr6722/tr6722> (AB) ZDB-PUB-031119-11; (increased size) mbtps1<tr6722/tr6722> (AB) ZDB-PUB-031119-11; (chondrocyte disorganized) mbtps1<tr6722/tr6722> + MO1-mbtps1 (AB) ZDB-PUB-031119-11
- mcm2 (minichromosome maintenance complex component 2): (aplastic) mcm2<hi1244Tg/hi1244Tg> ZDB-PUB-020521-9
- mecom (MDS1 and EVI1 complex locus): (increased distribution) mecom<co1005/co1005> ZDB-PUB-200212-13
- mkks (MKKS centrosomal shuttling protein): (decreased size) WT + MO1-mkks ZDB-PUB-080501-6
- mych (myelocytomatosis oncogene homolog): (aplastic) AB + MO1-mych ZDB-PUB-080501-11; (aplastic) y1Tg/y1Tg + MO1-mych ZDB-PUB-080501-11
- nor: (decreased size) nor<m264/m264> (AB) ZDB-PUB-970210-28
- nup62l (nucleoporin 62 like): (decreased amount) nup62l<zf3224/zf3224> (AB) ZDB-PUB-190908-1
- nup88 (nucleoporin 88): (absent) nup88<sa2206/sa2206> (AB) ZDB-PUB-181215-9
- ocrl (OCRL inositol polyphosphate-5-phosphatase): (lacks parts or has fewer parts of type cartilage tissue) AB/TL + MO3-ocrl ZDB-PUB-120111-34
- pappa2 (pappalysin 2): (decreased size) WT + MO1-pappa2 + MO4-tp53 ZDB-PUB-140923-23; (decreased size) WT + MO3-pappa2 + MO4-tp53 ZDB-PUB-140923-23; (decreased size) WT + MO2-pappa2 + MO4-tp53 ZDB-PUB-140923-23
- pbx4 (pre-B-cell leukemia transcription factor 4): (embryonic blood vessel endothelial progenitor cell absent) pbx4<b557/b557> ZDB-PUB-200226-3
- pknox1.2 (pbx/knotted 1 homeobox 1.2): (physical object quality) WT + MO1-pknox1.2 ZDB-PUB-100504-7
- plod3 (procollagen-lysine, 2-oxoglutarate 5-dioxygenase 3): (hypoplastic) mgt<m350/m350> (AB) ZDB-PUB-970210-10; (hypoplastic) mgt<m635/m635> (AB) ZDB-PUB-970210-10; (hypoplastic) mgt<m503/m503> (AB) ZDB-PUB-970210-10
- pold1 (polymerase (DNA directed), delta 1, catalytic subunit): (decreased size) pold1<tf21c/tf21c> ZDB-PUB-970210-29
- polr1a (RNA polymerase I subunit A): (decreased amount) polr1a<hi3639Tg/hi3639Tg> ZDB-PUB-150429-13; (decreased size) polr1a<hi3639Tg/hi3639Tg> ZDB-PUB-150429-13
- polr1b (RNA polymerase I subunit B): (absent) hu5910Tg + MO1-polr1b ZDB-PUB-191029-1
- polr1c (RNA polymerase I and III subunit C): (has fewer parts of type ectomesenchyme) y1Tg + MO2-polr1c ZDB-PUB-171113-1; (decreased amount) AB + MO2-polr1c ZDB-PUB-171113-1
- polr3b (polymerase (RNA) III (DNA directed) polypeptide B): (decreased size) polr3b<m74/m74> (AB) ZDB-PUB-970210-28
- prdm16 (PR domain containing 16): (increased distribution) prdm16<co1006/co1006> ZDB-PUB-200212-13
- ptpn11a (protein tyrosine phosphatase non-receptor type 11a): (aplastic) WT + MO3-ptpn11a ZDB-PUB-100525-19; (aplastic) WT + MO4-ptpn11a ZDB-PUB-100525-19
- ptpn12 (protein tyrosine phosphatase non-receptor type 12): (hypoplastic) WT + MO1-ptpn12 ZDB-PUB-150808-6
- rerea (arginine-glutamic acid dipeptide (RE) repeats a): (decreased size) rerea<tb210/tb210> ZDB-PUB-970210-29
- rps19 (ribosomal protein S19): (immature) AB + MO1-rps19 ZDB-PUB-120705-9
- rtn4b (reticulon 4b): (absent) t10Tg + MO2-rtn4b ZDB-PUB-140513-98
- sec13 (SEC13 homolog, nuclear pore and COPII coat complex component): (malformed) sec13<sq198/sq198> (AB) ZDB-PUB-120529-7
- ser: (morphology) ser<tk18/tk18> ZDB-PUB-970210-29; (decreased size) ser<tk18/tk18> ZDB-PUB-970210-29
- slx4 (SLX4 structure-specific endonuclease subunit homolog (S. cerevisiae)): (embryonic viscerocranium morphogenesis delayed) slx4<p317/p317> ZDB-PUB-150508-10
- smo (smoothened, frizzled class receptor): (aplastic) smo<hi1640Tg> ZDB-PUB-010814-7; (aplastic) smo<hi229Tg> ZDB-PUB-010814-7
- sox32 (SRY-box transcription factor 32): (fused with pharyngeal arch 3-7) sox32<ta56/ta56>; el137Tg; kca4Tg/+; y1Tg ZDB-PUB-120106-5; (decreased size) sox32<ta56/ta56>; el137Tg; kca4Tg/+; y1Tg ZDB-PUB-120106-5; (fused with pharyngeal arch 3-7) sox32<ta56/ta56>; y1Tg ZDB-PUB-120106-5; 5 more
- sox9a (SRY-box transcription factor 9a): (decreased size) sox9a<tw37/tw37> ZDB-PUB-970210-21
- sst2 (somatostatin 2): (decreased size) sst<m311/m311> (AB) ZDB-PUB-970210-28
- stra6 (signaling receptor and transporter of retinol STRA6): (morphology) AB/TL + MO2-stra6 ZDB-PUB-080309-28
- sufu (suppressor of fused homolog (Drosophila)): (chondrocyte irregular spatial pattern) sufu<tm146d/tm146d> ZDB-PUB-050831-3
- sumf1 (sulfatase modifying factor 1): (decreased length) sumf1<la015919Tg/la015919Tg> (TL) ZDB-PUB-220622-49
- tbx1 (T-box transcription factor 1): (neural crest cell absent) AB + MO2-tbx1 ZDB-PUB-100614-24; (morphology) tbx1<tu285/tu285> ZDB-PUB-001017-2; (neural crest cell fused with pharyngeal arch 3-7 neural crest cell) tbx1<tm208/tm208> ZDB-PUB-001017-2; 2 more
- telo2 (TEL2, telomere maintenance 2, homolog (S. cerevisiae)): (malformed) telo2<kh41/kh41> ZDB-PUB-210815-5
- tfap2a (transcription factor AP-2 alpha): (decreased size) tfap2a<ts213/ts213> ZDB-PUB-970210-29
- thraa (thyroid hormone receptor alpha a): (decreased amount) WT + MO2-thraa ZDB-PUB-121205-29
- tm4sf5 (transmembrane 4 L six family member 5): (decreased distribution) WT + MO1-tm4sf5 ZDB-PUB-140605-1
- ttc8 (tetratricopeptide repeat domain 8): (aplastic) WT + MO3-ttc8 ZDB-PUB-080501-6
- ugdh (UDP-glucose 6-dehydrogenase): (orientation whole organism anterior-posterior axis) ugdh<m151/m151> ZDB-PUB-010912-9
- unm_tq235b: (aplastic) unm_tq235b<tq235b/tq235b> ZDB-PUB-970210-29
- usb1 (U6 snRNA biogenesis 1): (aplastic/hypoplastic) AB + MO4-usb1 ZDB-PUB-151103-3; (aplastic/hypoplastic) AB + MO3-usb1 ZDB-PUB-151103-3
- vgll2a (vestigial-like family member 2a): (lacks all parts of type ceratobranchial 5 cartilage) WT + MO2-vgll2a ZDB-PUB-110713-55; (lacks all parts of type ceratobranchial 1 cartilage) WT + MO2-vgll2a ZDB-PUB-110713-55; (lacks all parts of type ceratobranchial 4 cartilage) WT + MO2-vgll2a ZDB-PUB-110713-55; 2 more
- vwa1 (von Willebrand factor A domain containing 1): (absent) WT + MO1-vwa1 + MO4-tp53 ZDB-PUB-201006-3
- wnt3a (wingless-type MMTV integration site family, member 3A): (morphology) WT + MO1-wnt3a ZDB-PUB-080306-16
- wnt9a (wingless-type MMTV integration site family, member 9A): (morphology) TU + MO1-wnt9a ZDB-PUB-101201-5
- wnt9b (wingless-type MMTV integration site family, member 9B): (decreased amount) AB + MO2-wnt9b ZDB-PUB-151112-9
- yap1 (Yes1 associated transcriptional regulator): (morphology) AB + MO2-yap1 ZDB-PUB-090429-7
- zcchc7 (zinc finger, CCHC domain containing 7): (aplastic) zcchc7<hi994Tg/hi994Tg> ZDB-PUB-020521-9
